D-Ribose 5-phosphate
Homo sapiens, Harmonizome dataset HMDB Metabolites of Enzymes

A ribose monophosphate that is D-ribose substituted at position 5 by a phosphate group. It is an intermediate in the pentose phosphate pathway. (Chemical Entities of Biological Interest Ontology, CHEBI_78679)

Link: http://www.hmdb.ca/metabolites/HMDB01548
Set type: metabolite
Association: protein-metabolite associations by manual literature curation
Measurement: association by literature curation

Genes (15):
- ADPRM (ADP-ribose/CDP-alcohol diphosphatase, manganese dependent)
- NUDT5 (nudix hydrolase 5)
- NUDT9 (nudix hydrolase 9)
- PGM1 (phosphoglucomutase 1)
- PGM2 (phosphoglucomutase 2)
- PGM3 (phosphoglucomutase 3)
- PRPS1 (phosphoribosyl pyrophosphate synthetase 1)
- PRPS1L1 (phosphoribosyl pyrophosphate synthetase 1 like 1)
- PRPS2 (phosphoribosyl pyrophosphate synthetase 2)
- RBKS (ribokinase)
- RPIA (ribose 5-phosphate isomerase A)
- TKT (transketolase)
- TKTL1 (transketolase like 1)
- TKTL2 (transketolase like 2)
- TRPM2 (transient receptor potential cation channel subfamily M member 2)
